Organism: Rattus norvegicus
Source: miEAA, miRWalk GO mature

microRNAs (1):
rno-let-7d-5p

microRNA set: GO0042755 eating behavior
